PMC9996951-40659 2023 417 MOESM3 ESM.xlsx-Osteo Vs MSC Array2 Hypo Er txt-Upstream NAME MSC
Homo sapiens, Enrichr library Rummagene transcription factors

Study: PMC9996951
Set type: gene sets mined from supplementary tables of open-access papers
Resource: https://rummagene.com/

Genes (678):
ABLIM1, ABRA, ACBD6, ACKR3, ACSL1, ACTBL2, ACTC1, ACTN1, ADCY6, ADCY8, ADGRL2, ADGRL4, ADGRV1, ADM, ADTRP, AEBP2, AGR3, AKIRIN2, ALCAM, ALLC, ALOX5AP, ALX3, AMN1, ANAPC16, ANKH,
ANKLE2, ANKRD42, ANKRD7, ANPEP, APOH, ARHGAP15, ARHGAP29, ARHGAP32, ARHGEF12, ARHGEF28, ARL4A, ARSJ, ASB1, ASB5, ASIP, ASPRV1, ASRGL1, ATG101, ATL2, ATL3, ATXN1, ATXN7L1, B4GALT1, BAALC, BACE1,
BANP, BBOX1, BBS9, BCAR3, BCAS3, BCKDHB, BCL6, BCL9L, BDNF, BHLHE40, BICD1, BID, BMS1, BNIP3, BNIP3L, BOD1L1, BPGM, BRINP2, C1QTNF3, C1QTNF4, C1QTNF9, C1QTNF9B, C2CD4B, CA12, CA8,
CACNA2D3, CACNG5, CALM2, CALML3, CAND1, CARTPT, CAVIN3, CBLB, CBX2, CCDC112, CCDC177, CCDC60, CCKAR, CCN2, CCN4, CCNL1, CD109, CD180, CD28, CD38, CD83, CDADC1, CDC42, CDC42EP3, CDH8,
CDYL, CENPW, CEP120, CEP162, CEP350, CFAP418, CHORDC1, CHRNA1, CHST1, CIBAR2, CITED2, CITED4, CLDN14, CLEC2D, CLN6, CNBP, CNN3, CNOT4, CNTF, COG6, COL4A2, COL5A2, COL6A1, COL8A2, COMTD1,
COPS8, COX4I1, CPNE7, CPQ, CPT1C, CPXM2, CRADD, CREB5, CREBZF, CREG1, CRIPT, CRP, CRY1, CSMD3, CSNK1G3, CTDSP2, CTSB, CTSO, CTTNBP2NL, CWC22, CYP46A1, DACT1, DCN, DDX47, DEPTOR,
DHRS7, DHX15, DIP2C, DKK1, DLG1, DLGAP4, DLX2, DLX4, DNAH5, DNAJC11, DPH5, DPP6, DRAM1, DRD2, DUSP1, DUSP10, DUSP4, DUT, DYNC2I1, DYSF, EBF3, EDAR, EEA1, EFCAB10, EFEMP1,
EHF, EIF3G, ELAC2, EMCN, ENC1, ENTREP2, EPAS1, EPHA4, ERICH1, EVX2, EYA4, F3, FAM170A, FAM20A, FAM50B, FAS, FAT1, FBXL22, FBXW7, FBXW8, FCHSD2, FGF3, FGR, FHDC1, FIGNL2,
FKBPL, FN1, FNDC1, FNDC3A, FOXB1, FOXC2, FOXL1, FRA10AC1, FRMD4B, FXYD5, FZD1, G3BP2, GALR1, GAN, GARIN4, GCLC, GDF10, GGACT, GJB6, GK5, GLI3, GNG11, GPAM, GPD2, GPIHBP1,
GPR12, GPR176, GPR180, GPRIN2, GRTP1, GSC, GSC2, GSG1L, GSK3B, GSX2, GTF2IRD1, GUCY1A1, HAAO, HAS2, HDDC2, HEG1, HELZ, HES1, HIVEP3, HNMT, HOMER2, HOOK2, HOXA2, HOXD4, HOXD8,
HS3ST1, HS6ST1, HSPA9, HSPB1, HSPH1, ICOS, IDH2, IER5, IFITM2, IFITM3, IFNAR1, IGFBP3, IL1R2, IL2, IL7, INSYN1, IRF2, IRF2BP2, IRF8, IRX5, ITGA11, ITPKB, IVNS1ABP, JAZF1, JCAD,
JUN, KAT7, KCNE4, KCNJ2, KCNU1, KCTD15, KDM5B, KIF26B, KITLG, KLF12, KLF13, KLF14, KLF3, KLF4, KLF6, KLF7, KPNA4, KRR1, KRT20, KRT33A, KRT7, LAPTM5, LARP1B, LATS2, LBH,
LCOR, LCORL, LCTL, LHFPL2, LIPT2, LMO4, LMO7, LNX1, LOXL4, LPIN1, LPP, LRATD2, LRIG1, LRIG3, LRMDA, LRP12, LRP8, LRRC27, LRRC28, LRRC49, LRRC4C, MAB21L4, MAP3K2, MAP4K3, MAP4K4,
MAPK1IP1L, MAPK6, MARCHF10, MAT2B, MCTP2, MED13L, MED30, MEIS1, MEPE, MICA, MICB, MITF, MLYCD, MMP13, MMP15, MPZL1, MRPL15, MTG2, MTRR, MUC2, MUC21, MUC4, MVK, MYH9, MYL10,
MYL2, MYO16, MYOC, NALCN, NAMPT, NAP1L1, NCK1, NCKAP5, NCOR2, NDFIP1, NDFIP2, NDUFAF6, NDUFS5, NEBL, NECTIN3, NEDD9, NEUROD1, NFATC1, NFATC2IP, NFIB, NGFR, NHSL1, NIN, NNT, NOX3,
NPPB, NPR3, NPTX1, NR3C1, NRP1, NT5C1B, NT5C1B-RDH14, NUBPL, NYAP2, OGFRL1, OR4E2, OR6B2, OR6B3, OSR1, OSR2, OSTM1, OXTR, PABPC1, PABPC3, PACSIN3, PAMR1, PARP8, PARVA, PAX2, PCDH9,
PCED1B, PCNX1, PDCD2, PDCL3, PDE10A, PDGFD, PDGFRA, PDHB, PDP1, PDS5B, PDZRN3, PELI1, PELI2, PFN2, PGF, PGR, PGRMC2, PHF2, PHOX2B, PICALM, PIK3R1, PITPNM2, PITRM1, PITX1, PKD1L1,
PLB1, PLEKHA5, PLEKHO2, PLG, PLPP1, PMAIP1, PMFBP1, PMP22, PODXL, PPARGC1A, PPCDC, PPIC, PPP1R13B, PPP1R2, PPP1R2B, PPP1R2P1, PPP1R36, PPP1R3B, PPP4R2, PRAG1, PRDM1, PRDM2, PREP, PRKCH, PRKD1,
PRMT9, PROK2, PRSS16, PSMD1, PSME4, PTCD2, PTDSS1, PTEN, PTH1R, PTHLH, PTPRU, PTS, QKI, QPCT, QSER1, RAB17, RAB23, RAB28, RAP2B, RASSF10, RBMS1, RBMS3, RCAN3, REEP3, RFPL4B,
RGCC, RGS2, RIMS1, RIOK2, RIPOR2, RNASE2, RNASE3, RND3, RNF135, RNF39, RNGTT, ROCK2, RPS24, RPS7, RPTOR, RREB1, RUBCNL, RWDD3, RYBP, S100A11, S100A7, S100A7A, S100A7P3, SALL1, SAMD3,
SAMD5, SAXO6, SCAF8, SCHIP1, SCN1A, SCRG1, SDC4, SEMA3C, SEMA6A, SEMA6B, SERTAD2, SESN3, SETD7, SFSWAP, SGMS1, SH3BP4, SH3BP5L, SHANK2, SIAH1, SIPA1L2, SIX2, SIX3, SIX6, SKOR1, SLC1A7,
SLC22A13, SLC25A5, SLC2A6, SLC38A2, SLC38A4, SLC39A12, SLC47A1, SLC47A2, SLC4A1AP, SLC4A3, SLC4A7, SLC7A11, SLITRK1, SMAD6, SMAD7, SMCO2, SMIM15, SMIM19, SMIM20, SMPDL3A, SMURF2, SNTN, SNX13, SNX18, SOBP,
SOCS3, SORL1, SOS1, SOX9, SP3, SPARC, SPCS3, SPRY4, SPTSSA, SRP14, ST13, ST13P4, ST13P5, ST3GAL1, ST3GAL5, ST6GAL2, STARD13, STAT4, STC2, STIM2, STK33, STK35, STK38, STX18, SUCNR1,
SVIL, SVIP, SVOP, SWAP70, SYK, TACSTD2, TAFA5, TARBP1, TBC1D14, TBL1XR1, TBPL2, TBX18, TBX3, TCIM, TEF, TEKT4, TENT4A, TENT4B, TENT5A, TENT5C, TEX29, TEX44, THADA, THNSL1, THY1,
TIMP2, TINAG, TJP1, TM4SF1, TM4SF20, TMC3, TMEM119, TMEM132D, TMEM135, TMEM17, TMEM174, TMEM18, TMEM270, TMEM65, TMIGD1, TMTC3, TMX1, TNFSF11, TNRC6A, TNS1, TNS3, TNS4, TPCN2, TRA2B, TRAF3,
TRAPPC11, TREH, TRIM7, TRIML2, TSC22D1, TSHZ3, TSLIG3A, TSPAN9, TTC29, TTC8, TTLL8, TTPA, TUBA3C, TUBA3D, TUFM, TUT4, TXNRD3, UBE2D2, UBE2H, UBE2V2, UBL3, UBR3, UGGT1, ULK2, UNCX,
USP24, UST, VIPR2, VPS13D, VWA5B1, VWF, WDR11, WLS, WNT5A, XKR4, XPNPEP1, YAP1, YPEL1, YWHAZ, ZBED5, ZC3H12C, ZC3H14, ZEB2, ZFHX4, ZMAT4, ZNF148, ZNF280D, ZNF366, ZNF423, ZNF438,
ZNF474, ZNF706, ZRANB2
